T-cell large granular lymphocyte leukemia
Rattus norvegicus, Rat Genome Database disease ontology annotations

A T-cell acute lymphocytic leukemia that exhibits an unexplained, chronic (greater than 6 months) elevation in large granular lymphocytes (LGLs) in the peripheral blood.

Identifier: DOID:0050751
Synonyms: Aggressive Natural Killer Cell Leukemia; Large Granular Lymphocyte Leukemia; Large granular lymphocytic leukaemia; large granular lymphocytoses; Large Granular Lymphocytosis; Leukemia, Large Granular Lymphocytic
Parent terms: is a chronic lymphocytic leukemia; is a T-cell acute lymphoblastic leukemia
Evidence codes: ISO sequence orthology

Genes annotated directly (2):
- Stat3 (signal transducer and activator of transcription 3): ISO from ClinVar PMID:21690253
- Stat5b (signal transducer and activator of transcription 5B): ISO from CTD PMID:26192916
